Organism: Homo sapiens
Source: DisGeNET, curated associations
Class: Neoplastic Process

Associated genes (5):
- NF1 (neurofibromin 1): score 0.33; CTD; 2 papers
- CDKN2A (cyclin dependent kinase inhibitor 2A): score 0.31; CTD; 1 papers
- EED (embryonic ectoderm development): score 0.30; CTD; 1 papers
- SUZ12 (SUZ12 polycomb repressive complex 2 subunit): score 0.30; CTD; 2 papers
- FOXR2 (forkhead box R2): score 0.30; CTD; 1 papers

Disease: Nerve Sheath Tumors
UMLS: C0206727
